Organism: Gallus gallus
Source: Gene Ontology annotations
Aspect: molecular function
Evidence codes: IEA electronic annotation

Genes annotated directly (2):
- SLC25A1 (solute carrier family 25 member 1): enables, IEA
- SLC13A5 (solute carrier family 13 member 5): enables, IEA

Further genes annotated to more specific terms (2):
SLC13A2, SLC35G1

GO term: tricarboxylic acid transmembrane transporter activity
Enables the transfer of tricarboxylic acids from one side of a membrane to the other. Tricarboxylic acid are organic acids with three COOH groups.
Identifier: GO:0015142
Parent terms: is a carboxylic acid transmembrane transporter activity
Child terms with annotated genes: tricarboxylate secondary active transmembrane transporter activity (1); citrate transmembrane transporter activity (4)
